microcephaly-congenital cataract-psoriasiform dermatitis syndrome
Homo sapiens, GenCC gene-disease validity submissions

Identifier: MONDO:0014793

Genes (1):
- MSMO1 (methylsterol monooxygenase 1): limited (autosomal recessive, Ambry Genetics); strong (autosomal recessive, Labcorp Genetics (formerly Invitae)) PMID:616834 PMID:21285510; strong (autosomal recessive, PanelApp Australia) PMID:21285510 PMID:24144731; supportive (autosomal recessive, Orphanet) PMID:21285510 PMID:23042573
